Organism: Homo sapiens
Source: CellMarker 2.0
Tissue: Blood vessel
Condition: normal

Marker genes (6):
- Cd209a: experiment (PMID 32678909)
- CLEC10A (C-type lectin domain containing 10A): experiment (PMID 32981416)
- FCER1A (Fc epsilon receptor Ia): experiment (PMID 32981416)
- CCR7 (C-C motif chemokine receptor 7): experiment (PMID 32678909)
- CD1C (CD1c molecule): experiment (PMID 32981416)
- IFITM1 (interferon induced transmembrane protein 1): experiment (PMID 32678909)

Cell type: Dendritic cell, Blood vessel
Cell Ontology: CL:0000451
Papers: Single-cell RNA sequencing reveals the cellular heterogeneity of aneurysmal infrarenal abdominal aorta. Cardiovascular research 2020 (PMID 32678909) | Microanatomy of the Human Atherosclerotic Plaque by Single-Cell Transcriptomics. Circulation research 2020 (PMID 32981416)
